Disease: ovary epithelial cancer
Species: Rattus norvegicus
Database: Alliance of Genome Resources disease annotations
Description: An ovarian cancer that is derives from ovarian surface epithelium.
Identifier: DOID:2152
Synonyms: epithelial tumor of ovary; malignant epithelial tumor of ovary; ovarian epithelial cancer; ovarian surface epithelial-stromal tumor
Parent terms: is a ovarian cancer; is a carcinoma; is a Glandular and Epithelial Neoplasms
Child terms with annotated genes: malignant ovarian surface epithelial-stromal neoplasm (61); ovarian endometrial cancer (1); Krukenberg carcinoma (1)
Evidence codes: IEA electronic annotation

Associated genes (30):
- Plk1 (polo-like kinase 1): marker via orthology, IEA based on PLK1 (Hsa)
- Aspm (assembly factor for spindle microtubules): marker via orthology, IEA based on ASPM (Hsa)
- Plk3 (polo-like kinase 3): marker via orthology, IEA based on PLK3 (Hsa)
- Akap6 (A-kinase anchoring protein 6): implicated via orthology, IEA based on AKAP6 (Hsa)
- Ptges (prostaglandin E synthase): marker via orthology, IEA based on PTGES (Hsa)
- Fubp1 (far upstream element binding protein 1): marker via orthology, IEA based on FUBP1 (Hsa)
- Brd7 (bromodomain containing 7): marker via orthology, IEA based on BRD7 (Hsa)
- Gstm1 (glutathione S-transferase mu 1): implicated via orthology, IEA based on GSTM1 (Hsa)
- Rad51 (RAD51 recombinase): implicated via orthology, IEA based on RAD51 (Hsa)
- Cap2 (cyclase associated actin cytoskeleton regulatory protein 2): implicated via orthology, IEA based on SRV2 (Sce)
- Runx3 (RUNX family transcription factor 3): marker via orthology, IEA based on RUNX3 (Hsa)
- Ercc1 (ERCC excision repair 1, endonuclease non-catalytic subunit): implicated via orthology, IEA based on ERCC1 (Hsa)
- Spink1l (serine peptidase inhibitor, Kazal type 1-like): marker via orthology, IEA based on SPINK1 (Hsa)
- Gstm2 (glutathione S-transferase mu 2): implicated via orthology, IEA based on GSTM1 (Hsa)
- Nme1 (NME/NM23 nucleoside diphosphate kinase 1): implicated via orthology, IEA based on NME1 (Hsa)
- Gstt1 (glutathione S-transferase theta 1): implicated via orthology, IEA based on GSTT1 (Hsa)
- Ccng1 (cyclin G1): marker via orthology, IEA based on CCNG1 (Hsa)
- Daxx (death-domain associated protein): implicated via orthology, IEA based on DAXX (Hsa)
- Ccnb1 (cyclin B1): marker via orthology, IEA based on CCNB1 (Hsa)
- Srsf3 (serine and arginine rich splicing factor 3): marker via orthology, IEA based on SRSF3 (Hsa)
- Aurka (aurora kinase A): marker via orthology, IEA based on AURKA (Hsa)
- Ercc2 (ERCC excision repair 2, TFIIH core complex helicase subunit): implicated via orthology, IEA based on ERCC2 (Hsa)
- Sparc (secreted protein acidic and cysteine rich): marker via orthology, IEA based on SPARC (Hsa)
- H19 (H19 imprinted maternally expressed transcript): implicated via orthology, IEA based on H19 (Hsa)
- Kif1b (kinesin family member 1B): implicated via orthology, IEA based on KIF1B (Hsa)
- Spink1 (serine peptidase inhibitor, Kazal type 1): marker via orthology, IEA based on SPINK1 (Hsa)
- Tab2 (TGF-beta activated kinase 1/MAP3K7 binding protein 2): implicated via orthology, IEA based on TAB2 (Hsa)
- Cap1 (cyclase associated actin cytoskeleton regulatory protein 1): implicated via orthology, IEA based on SRV2 (Sce)
- Ccr3 (C-C motif chemokine receptor 3): implicated via orthology, IEA based on CCR3 (Hsa)
- Ntm (neurotrimin): marker via orthology, IEA based on NTM (Hsa)

Further genes annotated to more specific terms (61):
Akt2, Amh, Arhgef10l, Arid1a, Bmp7, Bsg, Cabin1, Camk2n1, Casp6, Cav1, Ccnd1, Ccnd3, Ccne1, Ccr5, Cd44, Cyp24a1, Dusp1, Edn1, Ehf, Hdac3, Hras, Hrasl1, Il13, Kiss1, Klk13,
Kras, L1cam, Letmd1, Map2k1, Map2k4, Map2k6, Mir23b, Mmp13, mt-Cytb, Mtus1, Muc16, Ncam1, Ncoa4, Nme2, Nme2-ps1, Nras, Pak1, Pramef12, Pramex1, Prkca, Prkci, Prkcz, Pten, Ptk2, Rhoa,
Rhoc, Six1, Smad2, Socs1, Socs2, Stk11, Tff1, Timp4, Tp53, Vegfd, Wt1
